microRNA set: AGCCUCU
Species: Gallus gallus
Database: miEAA, miRBase Seed family mature

microRNAs (1):
gga-miR-1589
